# L-asparagine biosynthetic process

Organism: Canis lupus familiaris
Source: Gene Ontology annotations
Aspect: biological process
Evidence codes: IBA biological aspect of ancestor; IEA electronic annotation

The chemical reactions and pathways resulting in the formation of asparagine, (2S)-2-amino-3-carbamoylpropanoic acid.

Genes annotated directly (1):
- ASNS (asparagine synthetase (glutamine-hydrolyzing)): involved in, IEA; IBA

Identifier: GO:0070981
Synonyms: L-asparagine anabolism; L-asparagine biosynthesis; L-asparagine formation; L-asparagine synthesis
Parent terms: is a aspartate family amino acid biosynthetic process
